Organism: Homo sapiens
Source: miEAA, miRTarBase mature

microRNAs (19):
- hsa-miR-6129
- hsa-miR-6133
- hsa-miR-3123
- hsa-miR-5739
- hsa-miR-6731-5p
- hsa-miR-6130
- hsa-miR-148b-3p
- hsa-miR-4428
- hsa-miR-6127
- hsa-miR-4510
- hsa-miR-6873-5p
- hsa-miR-185-5p
- hsa-miR-6760-5p
- hsa-miR-6856-5p
- hsa-miR-6758-5p
- hsa-miR-4306
- hsa-miR-4644
- hsa-miR-92a-3p
- hsa-miR-8085

microRNA set: DLX6
